# inclusion body myopathy with early-onset Paget disease of bone with or without frontotemporal dementia 1

Organism: Homo sapiens
Source: Alliance of Genome Resources disease annotations
Evidence codes: IAGP association of genotype and phenotype; IEA electronic annotation

An inclusion body myopathy with Paget disease of bone and frontotemporal dementia that has material basis in heterozygous mutation in VCP on chromosome 9p13.3.

Associated genes (1):
- VCP (valosin containing protein): implicated, IAGP | implicated via orthology, IEA based on TER94 (Dme)

Identifier: DOID:0111385
Synonyms: IBMPFD1; inclusion body myopathy with early-onset Paget disease with or without frontotemporal dementia 1; INCLUSION BODY MYOPATHY WITH PAGET DISEASE OF BONE AND FRONTOTEMPORAL DEMENTIA TYPE 1; MSP1; multisystem proteinopathy 1
Parent terms: is a autosomal dominant disease; is a inclusion body myopathy with Paget disease of bone and frontotemporal dementia
